L-arginine transmembrane import into vacuole
Nakaseomyces glabratus CBS 138, Gene Ontology annotations

The directed movement of L-arginine into the vacuole across the vacuolar membrane.

Identifier: GO:0090518
Synonyms: vacuolar arginine import
Parent terms: is a basic amino acid transmembrane import into vacuole; is a L-arginine transmembrane transport
Aspect: biological process
Evidence codes: IEA electronic annotation

Genes annotated directly (1):
- CAGL0G03619g: acts upstream of or within, IEA
